Relations of Homo sapiens FAM81B in MSigDB transcription factor motif sets, through Pathway Commons

FAM81B has its expression controlled by ATF3; FOXQ1.